Organism: Canis lupus familiaris
Source: Gene Ontology annotations
Aspect: molecular function
Evidence codes: IBA biological aspect of ancestor; IEA electronic annotation

Genes annotated directly (2):
- THBS1 (thrombospondin 1): enables, IEA
- ECM2 (extracellular matrix protein 2): enables, IBA; IEA

GO term: collagen V binding
Binding to a type V collagen trimer.
Identifier: GO:0070052
Parent terms: is a collagen binding
